Organism: Danio rerio
Source: FishEnrichr library GO Biological Process 2018
Set type: genes annotated to a Gene Ontology biological process

Genes (9):
amer2, cdh1, cdh2, ctnnb1, dkk1b, lhx1a, pou5f3, tdgf1, wnt8a

Set: ectoderm development (GO:0007398)
